Relations of Homo sapiens ZPBP in curated interaction databases, through Pathway Commons

ZPBP interacts with BCLAF1 (HPRD) [PMID 16055720]; CALU (IntAct/BioGRID) [PMID 21988832]; ERRFI1 (BioGRID) [PMID 20351267]; MERTK (HPRD) [PMID 16055720]; PIN1 (HPRD) [PMID 16055720]; SRRM1 (HPRD) [PMID 16055720]; SRRM2 (HPRD) [PMID 16055720]; TEX101 (IntAct/BioGRID) [PMID 30097533]; THRAP3 (HPRD) [PMID 16055720]; ZP2 (HPRD) [PMID 10924747].